Organism: Xenopus tropicalis
Source: Alliance of Genome Resources disease annotations
Evidence codes: IEA electronic annotation

Associated genes (95):
- apcs.2 (amyloid P component, serum, gene 2): marker via orthology, IEA based on CRP (Hsa)
- apcs.3 (amyloid P component, serum gene 1): marker via orthology, IEA based on CRP (Hsa)
- agxt2 (alanine--glyoxylate aminotransferase 2): implicated via orthology, IEA based on AGXT2 (Hsa)
- LOC101735096 (integrin alpha-D): marker via orthology, IEA based on ITGAM (Hsa)
- cpe (carboxypeptidase E): marker via orthology, IEA based on CPE (Hsa)
- phactr1 (phosphatase and actin regulator 1): implicated via orthology, IEA based on PHACTR1 (Hsa)
- sirt1 (sirtuin 1): marker via orthology, IEA based on SIRT1 (Hsa), Sirt1 (Rno)
- casr (calcium-sensing receptor): marker via orthology, IEA based on CASR (Hsa), Casr (Rno)
- LOC116407803 (integrin alpha-M-like): marker via orthology, IEA based on ITGAM (Hsa)
- itln1 (intelectin 1): marker via orthology, IEA based on ITLN1 (Hsa)
- apoa1 (apolipoprotein A-I): implicated via orthology, IEA based on APOA1 (Hsa)
- LOC100127857 (uncharacterized LOC100127857): marker via orthology, IEA based on ITLN1 (Hsa)
- itln2 (intelectin 2): marker via orthology, IEA based on ITLN1 (Hsa)
- hspa1l (heat shock protein family A (Hsp70) member 1 like): marker via orthology, IEA based on HSPA1A (Hsa) | implicated via orthology, IEA based on HSPA1A (Hsa), HSPA1B (Hsa)
- add1 (adducin 1): implicated via orthology, IEA based on ADD1 (Hsa)
- hnrnpc (heterogeneous nuclear ribonucleoprotein C (C1/C2)): marker via orthology, IEA based on HNRNPC (Hsa)
- hmgb1 (high mobility group box 1): marker via orthology, IEA based on Hmgb1 (Rno)
- mmp1 (matrix metallopeptidase 1): implicated via orthology, IEA based on MMP1 (Hsa)
- mthfr (methylenetetrahydrofolate reductase (NAD(P)H)): implicated via orthology, IEA based on MTHFR (Hsa)
- itln1al (intelectin-1a-like): marker via orthology, IEA based on ITLN1 (Hsa)
- pla2g7 (phospholipase A2 group VII): implicated via orthology, IEA based on PLA2G7 (Hsa)
- LOC100494132 (Fc receptor-like protein 6): implicated via orthology, IEA based on FCGR2A (Hsa)
- dab2ip (DAB2 interacting protein): marker via orthology, IEA based on DAB2IP (Hsa)
- gpx3 (glutathione peroxidase 3): marker via orthology, IEA based on GPX3 (Hsa), Gpx3 (Rno)
- crp.1 (C-reactive protein, pentraxin-related, gene 1): marker via orthology, IEA based on CRP (Hsa)
- cd40lg (CD40 ligand (TNF superfamily, member 5, hyper-IgM syndrome)): marker via orthology, IEA based on CD40LG (Hsa), Cd40lg (Rno) | implicated via orthology, IEA based on Cd40lg (Rno)
- vim (vimentin): implicated via orthology, IEA based on VIM (Hsa)
- pecam1 (platelet and endothelial cell adhesion molecule 1): marker via orthology, IEA based on PECAM1 (Hsa)
- selp (selectin P): marker via orthology, IEA based on Selp (Rno)
- col4a2 (collagen, type IV, alpha 2): implicated via orthology, IEA based on COL4A2 (Hsa)
- cd40 (CD40 molecule, TNF receptor superfamily member 5): marker via orthology, IEA based on Cd40 (Rno)
- fcrlb (Fc receptor like B): implicated via orthology, IEA based on FCGR2A (Hsa)
- nono (non-POU domain containing, octamer binding): marker via orthology, IEA based on NONO (Hsa)
- LOC100127565 (uncharacterized LOC100127565): marker via orthology, IEA based on ITLN1 (Hsa)
- fcgr1 (Fc receptor, IgG, high affinity I): implicated via orthology, IEA based on FCGR2A (Hsa)
- agt (angiotensinogen): implicated via orthology, IEA based on Agt (Rno)
- fcrla (high affinity immunoglobulin gamma Fc receptor I): implicated via orthology, IEA based on FCGR2A (Hsa)
- clu (clusterin): implicated via orthology, IEA based on CLU (Hsa), Clu (Rno)
- grn (granulin): marker via orthology, IEA based on GRN (Hsa)
- wiz (widely interspaced zinc finger motifs): marker via orthology, IEA based on WIZ (Hsa)
- LOC116406858 (high affinity immunoglobulin gamma Fc receptor I-like): implicated via orthology, IEA based on FCGR2A (Hsa)
- fto (FTO alpha-ketoglutarate dependent dioxygenase): implicated via orthology, IEA based on FTO (Hsa)
- pltp (phospholipid transfer protein): marker via orthology, IEA based on PLTP (Hsa)
- pon2 (paraoxonase 2): marker via orthology, IEA based on PON1 (Hsa) | implicated via orthology, IEA based on PON1 (Hsa), PON3 (Hsa)
- pcsk5 (proprotein convertase subtilisin/kexin type 5): marker via orthology, IEA based on PCSK5 (Hsa)
- LOC101731886 (protein mono-ADP-ribosyltransferase PARP15-like): marker via orthology, IEA based on PARP15 (Hsa)
- ptges3 (prostaglandin E synthase 3): marker via orthology, IEA based on PTGES3 (Hsa)
- XB5857568 (provisional ortholog of apolipoprotein A1): implicated via orthology, IEA based on APOA1 (Hsa)
- plg (plasminogen): marker via orthology, IEA based on LPA (Hsa)
- XB5960289 (provisional ortholog of Fc receptor like 4): implicated via orthology, IEA based on FCGR2A (Hsa)
- LOC100496190 (fetuin-B): marker via orthology, IEA based on HRG (Hsa)
- stat3.2 (signal transducer and activator of transcription 3, gene 2): marker via orthology, IEA based on Stat3 (Rno)
- ngf (nerve growth factor): marker via orthology, IEA based on NGF (Hsa)
- LOC100491162 (protein mono-ADP-ribosyltransferase PARP15): marker via orthology, IEA based on PARP15 (Hsa)
- f2 (coagulation factor II, thrombin): implicated via orthology, IEA based on F2 (Rno)
- crp.2 (C-reactive protein, pentraxin-related, gene 2): marker via orthology, IEA based on CRP (Hsa)
- lsm4 (LSM4 homolog, U6 small nuclear RNA and mRNA degradation associated): marker via orthology, IEA based on LSM4 (Hsa)
- fas (Fas cell surface death receptor): marker via orthology, IEA based on Fas (Rno)
- ubr1 (ubiquitin protein ligase E3 component n-recognin 1): marker via orthology, IEA based on UBR1 (Hsa)
- hspa1b (heat shock protein family A (Hsp70) member 1B): implicated via orthology, IEA based on HSPA1A (Hsa), HSPA1B (Hsa) | marker via orthology, IEA based on HSPA1A (Hsa)
- jak2 (Janus kinase 2 (a protein tyrosine kinase)): marker via orthology, IEA based on Jak2 (Rno)
- LOC100496716 (interleukin-18): marker via orthology, IEA based on Il18 (Rno)
- ptgis (prostaglandin I2 (prostacyclin) synthase): marker via orthology, IEA based on PTGIS (Hsa)
- stau1 (staufen double-stranded RNA binding protein 1): marker via orthology, IEA based on STAU1 (Hsa)
- pdgfd (platelet derived growth factor D): marker via orthology, IEA based on PDGFD (Hsa)
- mmp9.2 (matrix metallopeptidase 9 gene 2): marker via orthology, IEA based on MMP9 (Hsa)
- mmp2 (matrix metallopeptidase 2): marker via orthology, IEA based on Mmp2 (Rno)
- ngfr (nerve growth factor receptor): marker via orthology, IEA based on NGFR (Hsa)
- apoe (apolipoprotein E): implicated via orthology, IEA based on APOE (Hsa), Apoe (Rno)
- LOC116406860 (Fc receptor-like protein 3): implicated via orthology, IEA based on FCGR2A (Hsa)
- LOC108648817 (protein mono-ADP-ribosyltransferase PARP15-like): marker via orthology, IEA based on PARP15 (Hsa)
- cav1 (caveolin 1): marker via orthology, IEA based on Cav1 (Rno)
- rbp4 (retinol binding protein 4): marker via orthology, IEA based on Rbp4 (Rno); IEA based on RBP4 (Hsa)
- bcl2 (B-cell CLL/lymphoma 2): marker via orthology, IEA based on Bcl2 (Rno)
- casp3.2 (caspase 3, gene 2): marker via orthology, IEA based on Casp3 (Rno)
- sergef (secretion regulating guanine nucleotide exchange factor): marker via orthology, IEA based on SERGEF (Hsa)
- LOC100485079 (intelectin-1): marker via orthology, IEA based on ITLN1 (Hsa)
- cgl.2 (egg cortical granule lectin gene 2): marker via orthology, IEA based on ITLN1 (Hsa)
- LOC100495918 (C-type natriuretic peptide 1): implicated via orthology, IEA based on NPPB (Hsa) | marker via orthology, IEA based on NPPB (Hsa)
- il18 (interleukin 18 gene 1): marker via orthology, IEA based on Il18 (Rno)
- nos3 (nitric oxide synthase 3): implicated via orthology, IEA based on NOS3 (Hsa)
- cd36 (CD36 molecule (CD36 blood group)): marker via orthology, IEA based on Cd36 (Rno)
- adipoq (adiponectin, C1Q and collagen domain containing): implicated via orthology, IEA based on ADIPOQ (Hsa)
- stat3 (signal transducer and activator of transcription 3 gene 1): marker via orthology, IEA based on Stat3 (Rno)
- hsp70 (heat shock 70kDa protein): marker via orthology, IEA based on HSPA1A (Hsa) | implicated via orthology, IEA based on HSPA1A (Hsa), HSPA1B (Hsa)
- cd36l (CD36 molecule (thrombospondin receptor)-like): marker via orthology, IEA based on Cd36 (Rno)
- mrpl45 (mitochondrial ribosomal protein L45): marker via orthology, IEA based on MRPL45 (Hsa)
- kmt2d (lysine methyltransferase 2D): marker via orthology, IEA based on KMT2D (Hsa)
- LOC100494460 (Fc receptor-like protein 2): implicated via orthology, IEA based on FCGR2A (Hsa)
- ldlr (low density lipoprotein receptor): implicated via orthology, IEA based on Ldlr (Rno)
- itgad (integrin subunit alpha D): marker via orthology, IEA based on ITGAM (Hsa)
- ccnd1 (cyclin D1): marker via orthology, IEA based on Ccnd1 (Rno)
- fetubl.4 (fetuin B like gene 4): marker via orthology, IEA based on HRG (Hsa)
- ikzf3 (IKAROS family zinc finger 3): implicated via orthology, IEA based on IKZF3 (Hsa)
- ccn1 (cellular communication network factor 1): marker via orthology, IEA based on CCN1 (Hsa)

Further genes annotated to more specific terms (16):
LOC100494903, kalrn, b2m, myocd, edn1, LOC100494743, vcam1, abca1, npy5r, npy2r, p2ry12, npy, trpa1, serpine1, LOC108644500, capn1

Disease: atherosclerosis
An arteriosclerotic cardiovascular disease that is characterized by the build-up of fatty material and calcium deposition in the arterial wall resulting in partial or complete occlusion of the arterial lumen. Disease is located within the tunica intima of large and small arteries.
Identifier: DOID:1936
Synonyms: ALP; Atherogenesis; ATHEROGENIC LIPOPROTEIN PHENOTYPE; ATHS
Parent terms: is a arteriosclerotic cardiovascular disease
Child terms with annotated genes: peripheral artery disease (11); aortic atherosclerosis (10); cerebral atherosclerosis (1)
